Transcription factor: NANOGP8 (Nanog homeobox retrogene P8)
Species: Homo sapiens
Database: ChEA3 tissue library, adipose
Content: genes co-expressed with the factor in samples of this tissue

Co-expressed genes (300):
FRG2HP, OR8H2, OR8Q1P, ACNATP, VN2R9P, PCDHAC1, KRTAP17-1, KRTAP10-4, KRTAP1-3, XXBAC-BPG34I8.3, KRTAP4-6, OR1L6, RP11-460N20.7, KRTAP4-2, KRTAP4-5, KRTAP19-1, KRTAP9-4, CTSLP4, EXOGP1, OR6C69P, RP1-212G6.4, OR51Q1, DCAF4L2, KRTAP11-1, KRTAP3-2,
PABPC1P6, RP11-332P22.2, OR4K15, RPS12P27, KRTAP5-3, RP11-728D14.6, KRTAP8-1, CWH43, ATP12A, KRTAP3-3, AC037482.2, KRTAP4-8, KRTAP4-4, S100A7, KRTAP9-3, SPRR4, ARAFP2, OR52A5, KRTAP9-2, KRTAP4-1, RP11-429P7.1, RP4-724P12.2, KRTAP16-1, OR5BB1P, OR51C1,
MTND1P2, FRG2EP, KRTAP2-4, KRTAP9-9, OR13G1, KRTAP9-8, MC3R, RP11-56P9.5, KRTAP2-2, MTCO3P19, FEZF1, SPRR1B, VN1R31P, CST9, KRTAP4-12, KRTAP3-1, OR2W2P, XXBAC-BPGBPG24O18.1, GPR119, CICP8, OR5M7P, VN1R21P, OR2M5, OR7E7P, OR5B19P,
RP11-598O8.1, TOMM22P4, OR4V1P, KRTAP4-11, PTTG3P, KRTAP4-7, UBTFL7, MTATP6P31, AC008746.9, KRTAP4-9, RP1-59B16.1, OR13K1P, HMGB1P15, OR9A2, MTATP6P23, ANKHD1-EIF4EBP3, OR9G3P, USP24P1, AC130464.1, IGKV3OR2-5, RP11-193H5.7, KRTDAP, OR8I2, RP11-639F1.3, PHB1P6,
KRTAP4-3, OR5H3P, AC073091.2, SLC9A3P2, RP11-162G10.1, AC023128.2, Z95114.7, RARRES2P5, RP11-365D9.1, PGLYRP4, RP11-107C16.2, AFF3, NACAP6, KRTAP10-1, CABYRP1, PRAMEF30P, OR2T32P, RPL12P36, RP1-276J11.3, MRNIP, POGZ, OR2L5, PAGE5, OR4Q1P, OR52A1,
CUBNP1, WBP1LP8, DEFT1P, KRTAP19-3, CUBNP2, KRTAP19-5, RP11-962G15.2, PER3, USP17L16P, TRBV21OR9-2, NTRK2, KRT84, GS1-388B5.3, RP11-88E18.1, KATNBL1P4, ELSPBP1, ADAD1, CALML5, RP3-406C18.1, OR51M1, MRTFB, MTHFD2P4, PABPC1P5, OR5AL2P, DUOXA2,
BHLHE41, GEMIN2P2, RP11-341G5.2, OR10Q2P, RP11-357J22.1, OR5M11, KAAG1, OCLM, GAB2, TEX13D, OR1C1, RP11-60C6.3, OR5V1, RP11-782E2.2, KRTAP6-1, AFF1, SPRR2A, RPS24P14, EBF1, ADAM20P3, AP001425.14, NANOGP5, TPM3P1, KRTAP12-4, OR51F3P,
RP11-362I1.2, CTC-459F4.7, ZNF135, CFAP53P1, GJB3, SUMO2P18, RPSAP64, OR8B2, OR2W5, ANKRD36B, ADRA1A, ROPN1B, KRTAP5-5, OR4K4P, ADCYAP1R1, MTND6P14, GJB6, OR4C4P, CTD-2105E13.6, IGLCOR22-2, RANP7, TOMM22P6, RP11-68E19.1, RUNX1T1, EIF4EBP2P3,
PABPC1P13, WNK1, GOLGA6L11P, FIGN, NCOA6, MEF2AP1, GABRE, PPP1R3E, CXCL14, OR51P1P, PIP, ANP32CP, MTND4P25, ARHGAP21, SRRM1, RP11-84O12.2, RBM28, SACK1B, RAB11FIP1P1, RP11-468N14.11, MARK3P3, RP13-644M16.4, MOS, DCLK1, ZNF704,
GLUD1P4, OR11G1P, CST6, TSHZ2, HMGB3P23, NFIA, NCOA1, AC023283.1, NIFKP8, AWAT1, OR6N2, OR2T2, MTCYBP29, HLF, RP5-905H7.7, COX6B1P4, PRDM2, NFIB, PARD3B, ZFPM2, RP11-374I15.1, NPIPB4, RP11-294C11.7, IFNWP9, TCHH,
NUP214, LALBA, MOB3B, RP11-748H22.2, CSTP1, SEC14L6, IGSF10, SLC24A2, HNRNPA1P63, OR6C75, GALNT13, BTNL3, GCM2, MTCO3P28, OR5P1P, RNF133, PTPN3, OR7E122P, SPATA16, BRI3P1, RPL6P12, GPATCH8, BRINP2, NANOS1, CFLAR,
OR1A1, RPS3AP50, FREM1, OR52A4P, LY6G6C, SCAND3P1, APOD, EPB41L2, RNPC3, RP11-137D19.1, OR56A1, AR, CLIP1, KRT83, ARHGEF6, COBLL1, OR4D5, RP11-321E2.9, AC011513.3, CDON, STXBP1, OR14A16, ZNF662, LHX5, OR52M1
